Organism: Homo sapiens
Source: CellMarker 2.0
Tissue: Serum
Condition: normal

Marker genes (2):
- IL18 (interleukin 18): reported as IL-18; experiment (PMID 33613537)
- IL-1β: experiment (PMID 33613537)

Cell type: Neutrophil, Serum
Cell Ontology: CL:0000775
Papers: Detection of In Vivo Inflammasome Activation for Predicting Sepsis Mortality. Frontiers in immunology 2021 (PMID 33613537)
